Organism: Homo sapiens
Source: miEAA, miRPathDB Reactome mature

microRNAs (1):
- hsa-miR-185-5p

microRNA set: Neurotransmitter uptake and metabolism In glial cells
